leukocyte (part 2 of 2)
Homo sapiens, Harmonizome dataset TISSUES Curated Tissue Protein Expression Evidence Scores

Any of the blood cells that are colorless, lack hemoglobin, contain a nucleus, and include the lymphocytes, monocytes, neutrophils, eosinophils, and basophils. (BRENDA Tissue and Enzyme Source Ontology, BTO_0000751)

Set type: tissue
Association: protein-tissue associations by integrating evidence from manual literature curation
Measurement: association by literature curation

Genes, continued:
TAF1, DOK1, CIAPIN1, IL4R, KLC4, RPS8, DPH2, USP47, CD1A, AGO3, MICALL1, DNAJC1, DRAP1, GSK3A, COX4I1, CXCR3, JUNB, TJP3, TMEM40, ZNF593, MAPK1, CAMSAP2, NISCH, AFF4, TOP2A,
PPAN, FNBP4, MCM2, IFNA1, OSBP, ZNF292, TIMP1, ERAP1, MELK, SERPINA6, REV3L, TCF3, C5, CFHR1, ABLIM1, HABP2, OPTC, OSGIN1, DEFB127, PDGFRA, AOC3, TCF7, NSMCE2, NFRKB, IGF2BP2,
GLG1, MAL, MYBL2, IKZF1, NFATC4, IRAK3, SLC39A14, MRPS18B, ENTPD5, ATP5F1B, NLRC4, DCAF1, MAPK3, MFF, CD226, RSF1, SLC38A2, PRKAR1B, CDHR5, ATAD5, NIBAN2, PIK3R2, SYMPK, HNRNPM, MED12,
STK3, CDCA7L, PHKA2, RAD18, DPEP2, PRKCA, DNAJC2, CEP89, VMO1, CNTNAP2, DCSTAMP, OXR1, DYNC1LI1, KLF6, MATR3, VNN2, N4BP1, TNFRSF18, HIVEP1, GAS2L1, MCM4, KSR1, ESPL1, ARHGAP25, FLT4,
C1QA, PPP1R18, FPR2, WDR13, CACNA1I, STAMBPL1, CLNS1A, MERTK, SON, MED1, BDNF, ARHGEF11, SSX2IP, VSTM1, TP53RK, SETX, IL27RA, NSD2, CDC37L1, MYNN, UMPS, ZZEF1, GTF2I, ZBP1, HSDL1,
PRORP, EIF2S1, CDH6, RIC8B, KIF21B, FCN2, TNFRSF17, GOLM1, H4C6, ENC1, PDLIM1, ASAH1, CYP4F2, HSF1, RBM17, TREM1, PAICS, ZNF688, PPP1R12C, DSN1, LRRFIP1, RIC1, UBA52, EIF6, CEP70,
JAM2, CSF1R, PPP1R35, KIF13B, RIOK1, TSR3, PRP4K, BEND5, PJA2, CCT3, NUMA1, POLR1G, WBP11, HUS1, TRMT2A, MBL2, UBXN7, SCYL3, CDK1, WTAP, ARMC1, SART1, NEO1, ABI1, ZNF7,
CDC42, PHACTR4, XRCC6, ARAF, JAK3, LTB, IFNA21, PHIP, TNFRSF13B, PPBP, BHLHE40, CCNL2, H3C13, CTDSP2, UHRF1, TUBA1C, GINS2, CACNA2D1, IL23R, FNIP2, YRDC, BRAT1, LMNB1, DMXL2, ZCCHC8,
ARHGAP45, C1QBP, CCDC88B, CTSS, CEP55, SCARF1, EIF2S3, PLXNB1, RFTN1, PRPF6, BLVRA, TRAF3, TRIO, MDK, SOAT1, PFN1, USP10, ZBTB44, WRAP53, TSPAN7, GRAMD1A, SSRP1, APBA1, DAZAP2, DLGAP5,
RGS14, ZFPM2, DGKA, GRIK1, SERPINF1, DTL, SCAF11, RAD21, MMRN2, CNTN6, PSME3, SIMC1, ECE1, CLPX, CDC23, SIPA1L1, PSMA7, ATRX, TIMM17B, CHMP5, TRIM40, RCOR3, SLC4A7, GCN1, RYBP,
ABHD17AP1, ZC3H4, MS4A1, ARHGAP15, H4C11, CDCA3, CDKN2AIP, STAT1, SRC, FGD3, NEIL3, GPATCH2, SGTA, SSU72, STAM, BNIP2, IPO5, RFXANK, PLEC, CD19, MZT2B, CCT8, TFRC, WDR75, EMC1,
NEDD9, YWHAZ, SND1, ASMTL, ERN1, PHC2, ARHGDIA, FGL2, MTSS2, RNF14, NAT1, SIN3A, ATG3, MPHOSPH8, HGF, LPIN1, CD83, CTSL, TMX2, ZBTB5, HNRNPH3, SAC3D1, DDX54, PDCD11, TIGAR,
KIR2DL2, RER1, HPX, LILRB5, ZMYM5, PSMD2, RAC2, CFP, UNG, CCND3, SMC1A, IL21R, FAM169A, PI4KB, CCHCR1, GLA, HCFC1, CKS1B, DEPDC1B, ZBTB8A, BCL2L2, PTPRM, KRT1, ERF, PTPN23,
USP4, DPF2, RBM15B, VASN, TP53BP1, MOCS2, HDLBP, ITGA2, GTF2H2, RNF166, RB1, TYMS, SYK, DDX20, RALGAPA1, KISS1, BLTP3A, GPI, CXCL9, SENP7, XRCC4, IER2, CHD8, CNOT12, PTPRA,
CCNG2, URB1, ATP6V1E1, RNF8, VWF, PTPN2, TP53I11, CLEC4D, TPD52L2, HNRNPA3, REPS1, DNM2, ACAN, ZNF43, STMN1, GAPVD1, INTS1, ELF1, FASTK, TERF2, SLC7A7, BCL7A, ATF7IP, PNISR, R3HDM2,
PARVB, MTA2, DDX55, AMBP, TRPT1, KCNH2, CASP8AP2, TACC1, CKAP2, SEC16A, LSM14A, MINPP1, NCBP1, ALOX15, FIP1L1, DIDO1, IGBP1, ZFYVE16, CHD2, USP9X, DOCK11, ING4, CGN, SUPT20H, EMSY,
PGAM1, SAMD4B, CCDC137, APP, VPS9D1, MRPL4, PYM1, CD70, LAMTOR1, VRK3, CPSF2, EPS15L1, ATP6V0D1, IGF2BP3, CST3, STAG2, FGF16, ARFGAP2, GIMAP5, SLC39A6, PLAGL2, MAST2, BRD7, SAFB2, MPIG6B,
HSH2D, NFKBID, SSB, ARHGAP32, RASAL3, ENO1, HOPX, CD2AP, FNBP1, MEFV, LPP, TMPO, SF3A3, SALL2, CTTN, RSPO4, COPS7B, CDCA2, MARCO, DEFB106A, UBXN2B, NFE2L2, PAPOLA, EIF4G3, APOB,
CASP6, IPO8, YAP1, ANGPTL3, DBF4, NFKBIL1, NEK9, GLE1, SHH, PKN1, IFT140, PRKAB1, LAMA2, RNF4, XPC, FRY, PSMF1, CEP290, STAMBP, CD44, SF3B1, ETV3, MVB12A, HR, HNRNPA1,
DCAF6, SEMA4B, ITIH1, DOCK4, DEF6, WEE1, MIS18BP1, ITIH3, PTPRG, UBR5, MMRN1, BSG, ZFAND5, DDX46, KANSL3, FOXN3, SULT4A1, MAP7D3, DSG2, SLC4A1AP, CHUK, C2CD5, RIF1, ETV6, TNXB,
FHL2, SRP72, PCM1, PRRC2C, POM121, CEP162, LIN9, NOA1, VDAC2, KLC3, RPL22L1, MPHOSPH6, PACS1, NRAS, UBE4B, LY6E, EPOR, SLC22A5, ADD3, PANK2, SNX17, NUP93, ABRAXAS1, CARMIL2, MAF1,
YWHAQ, SH2D1B, PROS1, MRPS6, CLINT1, GAA, TMOD3, VPS50, ACTN4, TRDMT1, NACA, MYADM, UBL4A, HDGF, SMNDC1, ATRIP, ARHGAP22, SQSTM1, DGUOK, RAD54L2, H2AC20, ZNF496, IRF2BPL, FOXK1, DNAJA2,
TOB1, EHBP1, ANAPC2, FAT1, TAF9, CARMIL1, PPAN-P2RY11, SLC7A6OS, RFC1, TPPP, CIRSR, EXOSC5, ZHX1, TRAF2, F13A1, PNN, PDZD7, NDRG2, SMN1, LILRA3, PTPRS, ZNF777, VIPR2, CCNY, BRPF1,
SEC24B, ABL1, BYSL, TJAP1, AKIRIN2, PRKACB, ITGA2B, FXR1, ELF4, ACAP2, ZBTB32, U2AF2, SETD1B, OGA, DENND4A, MED13, BIK, VCAM1, CAMK4, FAF1, GZMA, FAM133B, NCOA5, KLF12, LPAR3,
RANBP10, NR2C2, DCP2, MDM2, SMARCA5, NFU1, TAB1, COPB2, DIP2B, CIZ1, LMBR1, ADGRF5, NOLC1, ARHGAP39, NF1, ALS2, GIGYF1, HMG20A, CHAF1A, CNPPD1, IL1RAP, ANPEP, JADE3, PDCL3, IFT38,
NFKBIA, TLE1, C4A, CDC42EP4, SRSF6, YLPM1, POLR1A, EIF4ENIF1, GMEB2, EP300, PI4KA, ABCC1, GPSM3, IL7R, ZNF652, NUP188, LUM, CHL1, POLR3E, C2, RBM7, UTP3, PDPK1, HOMEZ, PFAS,
EIF4B, CBL, DEFB125, SNX1, CADM1, DHX30, VASP, JPT1, PRKCI, PPP6R3, ALOX12B, CKAP5, CCKAR, HDC, LAMB1, GGA1, LIG3, MATK, SDCCAG8, HELB, SNX5, EIF4H, MSN, EOMES, DNAJC8,
PHF21A, GTF3C5, RALGPS2, KIF2C, PRPS2, CPSF6, PIK3C2A, ANLN, WAC, BCL7C, SUDS3, TMEM9, MAP3K3, FLT3, RERE, SBNO1, NUP50, KIAA0586, HUWE1, EGR2, OBI1, CDC16, INPP4A, PTPRJ, FGD2,
RPP30, ST6GALNAC4, INPP5D, ARHGAP9, CSNK1D, CD3E, MGA, CASP10, STIM1, CCP110, XPNPEP1, ATP11C, SOD3, FOXJ3, WDR3, MBD2, CACNA2D2, NOMO2, G3BP1, EHMT2, VCP, YTHDC2, PIK3R1, PCYOX1, LITAF,
ANTXR2, FOXD3, ANO10, ZNF395, IL33R, GLRX5, KIF1C, CST5, POLM, TXNL4A, STAU2, SRSF9, NIPAL3, LPXN, RMDN3, CBLL1, CAMK2D, RBM6, DYRK1A, CD5, PINX1, NIFK, FSTL1, PLSCR1, PHF2,
GLMN, RBM38, TACC3, SSBP2, C8B, ITGB7, PLXNA1, STX5, ADARB1, BMP2K, CDK6, HIVEP2, MAP4K3, SUGP2, PRIMPOL, JUND, ARID3B, HGD, MOSPD3, PKM, DOCK10, IMPA1, PMPCB, ZNF407, ZNF785,
PIKFYVE, AKAP9, NPTN, GRB10, CCNO, PARN, AHCTF1, CCDC88A, USF2, H4C2, TTLL4, SNAP23, UXS1, EPB41L5, TBC1D15, CCDC6, EVL, MKNK2, IWS1, C4BPB, DBH, RNF214, BCL11B, TBC1D4, MAP2K6,
PHC3, H4C13, TOM1L1, MYO18B, ATP2A2, MRPL16, CD93, HMGXB4, DMTN, MFSD6, PPM1A, C7, GXYLT1, SENP3, ARMCX3, IGHG3, KAT7, SLC1A4, LARP7, AKT1S1, MDGA1, EGLN1, AFTPH, GRSF1, NUMB,
KHDRBS1, STPG1, CR2, KHSRP, CASP8, YIF1B, RAB8B, SERPINA1, ZC3H8, VIRMA, IQGAP2, ZNF232, CD163, FCMR, CTU2, MLX, CD1C, PA2G4, LIPG, TMEM192, PTK7, LCAT, NOP10, SLC3A2, MAP3K7,
MRGBP, C6, AMBRA1, CHERP, STK17B, FBXO4, SPEN, CDH5, EIF4G2, NRCAM, TUBGCP3, LRRC47, PRKCQ, NEDD4, GTF2H4, CHEK1, KHDC4, ELK1, IGFBP5, FKBP4, ITIH4, RNASE2, FOXK2, CDCA5, NCOA2,
CYBRD1, TRAPPC3, BUB1, EBI3, CASP3, FOXJ2, SLC29A1, DNAJC21, NOL9, SMARCA4, KAT6A, NUP133, MAFK, DESI2, ZDHHC5, RPL18A, CMPK1, GRIPAP1, TTC7A, SCRIB, PI4K2B, GMPS, USP11, HPS5, POP1,
SLAMF6, AGTPBP1, MCM3AP, RUVBL1, SERINC1, CCNL1, PFKFB2, ATP6V1C1, SYNGR3, UPF3B, NIPA1, SERPINA3, ZC3H7B, STAT5B, STAM2, IKBKE, SYNE3, SP100, CXCL1, TASOR, TBC1D9B, ZNF318, STARD3NL, BLTP2, TNIP1,
SNRK, ARFGAP3, MAP1A, FOXC1, ESYT2, MLLT6, CSF1, CTCF, PLA2G6, SERPINA5, NR3C2, CCL5, DLG1, ADAMTSL4, COXFA4L3, SSBP4, TBC1D10A, ENAH, PPIL4, NAP1L4, SEC31A, CENPF, MUCL3, SAA4, ROCK2,
PHC1, TNC, CEP131, PHYH, ATG4B, CBFA2T3, ZNF180, EPHX2, SEC24A, HSPA9, PRKDC, SEC63, PPP1R13L, PSMD14, SLF2, CFB, DDX59, SAP30L, RBMXL1, ARHGEF39, TCN1, AKAP13, LMTK2, AAGAB, TFEC,
CCDC85B, KPNA4, NKTR, NT5C, CCAR2, ATXN7L3, OAS3, COG4, CCNYL1, NFKB1, MTMR9, INSR, CLPP, ATP6V1G2, ACD, STT3B, ICOSLG, PRKAR2A, CSNK1E, IRAK4, ECT2, PPM1J, SLC5A10, GRK6, NUP98,
SMTN, YWHAH, REV1, RAD23A, PTAFR, BIRC2, BRD3, PPID, BLTP1, EDRF1, ELANE, PLSCR3, LY9, SH2D2A, PCYT1A, FAHD2A, DUS3L, SFPQ, PKN2, HRNR, ATRN, MGRN1, CSPG4, ACE, CPN2,
PUSL1, AKAP8, GZMB, SUSD2, TSC2, GATAD2A, PARP1, GTPBP4, ZC3H13, CLTC, RFX7, ZKSCAN4, POU3F2, CEBPZ, ALB, CSPP1, BLNK, EIF2B4, MARCKSL1, POLA2, GAS7, VPS45, ZNF362, NUP214, CTIF,
BCLAF1, PARD6A, SLC35A2, RAI1, GOLGA4, PPP6R1, ZNF446, METTL3, SLC44A2, KDM2B, HDAC4, ZNF598, PGRMC1, CENPC, DOK2, U2SURP, LNPK, LTA4H, AFF1, GGA2, PCTP, ITPR1, ITGA1, APC, NCAPD2,
WDR44, TRAFD1, PLD4, BCL2A1, AFDN, IFNW1, CDS1, GIT1, LARP1B, GRIK3, QRICH1, MUS81, NGF, RALY, LRFN1, SMG6, PI4KAP2, FAM171A2, FOS, NOTCH2, FCHO1, TNN, KIRREL1, PRRC2B, ULK1,
DGCR8, IQSEC1, UTP18, RRP36, NUP35, PDS5A, GPS1, ADD1, SLC49A3, CLEC17A, SMIM29, HLX, DCTN1, CDK17, FAM234B, PRPF31, PTN, SIK3, BUD13, MIA2, NUP205, NLRP12, GMIP, XPO6, CLEC4E,
CCL22, CEP72, CDC25B, MTFP1, GATA3, SPAG5, MBD1, EGR1, PKP4, INPP5F, MACROD1, MED13L, TIA1, CRKL, CCRL2, BRF1, JUN, ARHGAP35, SRFBP1, PLEK, ALKBH5, PAPOLG, P2RY2, TRIM10, SAP25,
ARHGEF12, IL13RA1, B3GNT1, ATAD2, TRAPPC12, TAF7, ATP1B1, SMARCAD1, TFDP2, PRR12, FANCA, CHD4, CD8B, MAVS, RBBP6, EIF3J, ARIH1, GYPC, ATP5ME, SIPA1, PRKD2, NOB1, IDS, LRCH4, FYB1,
LPAR6, H4C15, RAP1GAP, SSBP1, HTT, MAP4K2, STK11IP, INCENP, DBN1, ACLY, GLCCI1, FAAP100, KIF23, MYH10, SLK, NEK7, NBN, RANBP1, NSRP1, F2, WDR7, DDB2, TRMO, APOM, PRSS21,
BAX, OGFR, S100A9, CFH, CCR1, TAPBP, RREB1, RPLP2, EPB41L2, KIR2DS4, DEFB106B, IGFALS, CD300LD, ACTG1, SHC1, CEACAM3, PHF23, BRD8, RBBP4, ESM1, ATL2, NDUFV3, MRTFB, NCAM1, IFNA13,
RPS3A, CDK11A, IGKV5-2, TRPM2, MAP3K12, ADGRL4, INO80B, IL13, SETBP1, RAF1, LYAR, THY1, ADNP, PDE4A, IFNAR2, CCDC28B, TRIM28, BST1, C1S, PTPRZ1, PLD2, EML4, TRIM39-RPP21, BCAM, MED4,
PGLYRP2, CCR3, RNH1, H4C1, CPSF1, YWHAB, DNPH1, TXLNG, CES1, MAN2A1, CYB561D2, PRG4, ZNF600, DCP1B, PSMA5, PTPN18, WAS, RIPK1, SEC23A, TLX1, TMED1, CDT1, GIT2, SLC2A6, APBB2,
CALM3, SUB1, CLEC3B, ICE2, HLA-DQA1, CETP, RNF113A, MMP9, FRMPD4, NFKBIZ, SLC24A1, CEP164, CD82, FBXO38, FPGS, SLC66A1, IRF2, HPGD, CLEC7A, TLE4, GP1BB, MIA3, LUC7L3, CREBBP, RNF6,
BAZ1A, TBC1D5, PEX19, RNPS1, EML3, LGALS3BP, MRE11, ATF4, TGM3, GTF2B, HSPD1, HNRNPUL1, PHF11, NOP56, SRPK1, BPI, PHF20, STX7, LILRA1, HAUS1, ATP6V1A, APOL1, DENND4C, ADGRL1, MARK3,
CLEC2D, NONO, PDE7B, DLST, PRAG1, AP1AR, SETMAR, NIBAN1, SF3A1, SIRPG, TGS1, IL1RN, TCIRG1, PACC1, NOP2, PTGDS, RBM27, GPKOW, RPL37, CIRBP, SLC23A2, JMJD1C, ALDOA, PROC, ZC3HAV1,
OSM, GSDME, MAP3K20, SH3BP1, TNIP3, NT5E, CD27, ZNF106, TFDP1, CLDND1, FRYL, PTPN7, HMGN3, PIP4P1, CLN6, CYSLTR1, RPS11, OTUD4, OTUD7B, SHBG, DAXX, TFIP11, EIF4A3, MDP1, RPS21,
TAS2R14, ZAP70, NCOR1, CPEB1, EXOSC2, IRF2BP2, GTSE1, NOD2, INF2, MTOR, ADAMTS13, NCOA6, GUSB, ZNF184, CIT, MEGF8, KLC2, LSP1, KLF16, AMPD2, PAGR1, IL12RB2, UBQLN2, IVNS1ABP, EMD,
PWP1, TGFB1, GNL3, RNF139, TUSC2, SNRNP200, PLXDC2, RBM12, XKR8, EME1, CCDC88C, APMAP, BABAM1, CD247, HERC1, ITPRID2, DOCK5, PTCRA, HNRNPH1, CCDC14, DCAF10, UBAP2, CRLF2, POM121C, OCIAD1,
CCR5, RNF19B, GYS1, TCEA1, SHTN1, MAP7D1, PTPN6, GPATCH8, PAX2, VPS35, DCTN2, TRIP11, CTNNB1, FUOM, PWP2, HNRNPH2, CCNT2, FERMT2, NACA3P, PDIA3, TPR, PANK1, CTSG, AHNAK, PELO,
TNFSF13B, AP1M1, PI4K2A, ZNF20, PTPMT1, FTSJ3, QSOX1, PPP4R2, MARF1, RPRD1B, KDM1A, TWF2, FAF2, PFKP, HECTD4, LILRB2, AFF2, PIK3R5, MCM7, SNTB1, LRRFIP2, SNORA25, A1BG, DSP, TAOK1,
DKC1, RUNX1T1, THOC5, HP, PDS5B, ACTR3, TDP1, GAPDH, CALM1, SCAP, ITSN2, HNRNPC, SERPING1, MICAL3, MAP3K4, ROCK1, ZFP91, ARHGAP11A, PHF8, SUZ12, BAG1, LRCH3, KIDINS220, ATP2A3, SORL1,
CCDC86, TNRC6B, ITIH2, EEF2K, TRPV2, ARF6, RIPK3, TKT, ACAA1, NAGK, GIGYF2, EXOC1, NCOA3, CCDC25, CXCL5, H4C16, RPL26, HNRNPD, PML, MYCBP2, KDM4B, DDX41, TOP2B, ATF2, IL1B,
NFKBIE, ARHGEF1, NEDD1, TOMM22, SYNE1, CTDSPL2, ARFGEF1, NMD3, MAP2K2, HLA-DRB1, RCSD1, NEK2, SNAPIN, CYB5R3, TMEM184B, BCAP31, FRA10AC1, NARS1, NFATC3, E2F3, GTPBP1, MYO18A, CENPV, ITGAV, PDZD8,
NIPBL, LEMD3, PAXBP1, SERPINB2, ATP13A1, CPNE9, L3MBTL3, SEC23B, CLMN, FCER2, CORO1A, DOT1L, TBC1D25, GPX3, ZRANB2, PTPRK, PDCD4, RPS6KB1, MORC2, SAMHD1, TNFRSF1A, NRL, BCCIP, ITGB3, DCAF5,
LARP4B, TRAM1, TXN2, SERPINA4, UBE2E2, FBP1, ANGPTL6, ACP2, MASP1, PPME1, SKA3, UBA1, IFNL2, IFT81, SCD, P2RY11, MX1, COG3, ANKS1A, LILRA2, RBMX, ATR, GALNT5, MAP2K1, LASP1,
TEC, PTPRU, PLEKHA1, ARVCF, MAP4K4, IRF8, AHSG, TMEM87B, CDC40, SPOUT1, LDHA, MTRES1, MIER1, ZMYND8, SCAMP3, CDC27, BAZ1B, NBAS, GBP1, SGPL1, C1QC, NEU1, MAPT, SKAP1, HDAC7,
PHKA1, SF3B2, NIN, IGSF8, CD1B, BAD, POU2AF1, CD38, ITGB3BP, BTN2A1, PRAF2, FCGR2B, IKZF2, HLA-DOB, ABCA9, BCOR, FCAR, HHEX, PPFIA3, C1RL, ALCAM, ARPC3, S100A8, GBF1, CD300E,
RPIA, VAPA, EPS15, CNTN2, SRRM1, HTATSF1, BRD2, HMBOX1, SDCBP, TMEM176B, CAPN8, IGHM, ERCC6L, CP, PRR11, H4C12, DUSP7, GPSM1, ZNF639, KDM5A, CCNQ, SERPINA7, PSD4, PF4, UGT2B10,
MLH1, TMF1, BPIFB6, RPS6KA5, TLN1, NCK2, S1PR5, HLA-DPB1, STK39, NKAP, MTDH, TANC2, RPL26L1, CTSD, RINT1, PHF3, ORM1, RETREG3, TMIGD2, SLC2A1, CCNK, STRN4, CRIP2, RBM3, AICDA,
UBR4, APEX2, TOB2, ZNRF2, EFNA4, SLAMF7, FUT5, KIR2DL3, RAD9A, NUP62, HNRNPDL, ENPEP, SNX15, TRAC, DNAJC9, MDH1
